# anterior/posterior axis specification, embryo (GO:0008595)

Organism: Caenorhabditis elegans
Source: WormEnrichr library Coexpression Predicted GO Biological Process 2018
Set type: genes predicted for the term from their co-expression with genes already linked to it

Genes (147):
abi-1, act-2, air-1, aka-1, ani-1, aos-1, apr-1, ari-1.4, atx-3, bath-42, C04B4.2, C17G10.1, cdc-25.1, cdc-48.1, ced-3, cgh-1, chin-1, cpb-3, cpg-1, cpna-3, crml-1, cyb-2.1, cyb-2.2, cye-1, cyk-4,
czw-1, daf-18, drp-1, drsh-1, dscc-1, edc-3, efl-1, eif-2A, ergo-1, F40F8.11, F52B5.2, fem-2, fem-3, fsn-1, gla-3, gld-3, glp-1, gon-14, gon-4, gpd-1, gpd-4, hat-1, hcp-1, him-17, hira-1,
hop-1, hrde-1, hsr-9, hxk-1, icp-1, ifet-1, ima-1, ima-2, imb-2, inx-14, inx-22, isw-1, K12D12.5, kin-4, lex-1, lin-54, marc-3, mcm-10, mcm-4, mcm-7, meg-1, meg-2, meg-3, meg-4, mei-1,
mes-1, mes-4, mex-1, mex-5, mex-6, mre-11, mrp-4, mut-7, nasp-2, nmy-2, nos-1, npp-10, npp-14, npp-8, npp-9, ntl-2.2, oma-2, orc-1, pash-1, patr-1, pgap-1, pgm-3, pie-1, pig-1, pigv-1,
plk-1, pold-1, pole-1, pos-1, ptr-2, puf-3, puf-5, puf-6, pup-2, rad-51, rcor-1, rga-3, rme-2, rnp-8, rnr-1, rpt-1, samp-1, scc-1, sel-10, sin-3, snpc-1.2, spn-4, sqv-5, srgp-1, sun-1,
sup-17, tbc-2, tbcd-1, tbp-1, tdpt-1, tim-1, uba-1, ubq-1, ufd-3, unc-71, usip-1, usp28, vps-39, wee-1.3, zen-4, zif-1, zipt-2.4, zipt-7.1, ztf-8, zwl-1, zyg-11, zyg-12
